positive regulation of renin secretion into blood stream
Bos taurus, Gene Ontology annotations

Any process that activates or increases the frequency, rate or extent of renin secretion into blood stream.

Identifier: GO:1900135
Synonyms: positive regulation of renin release into blood stream; up regulation of renin release into blood stream; up regulation of renin secretion into blood stream; up-regulation of renin release into blood stream; up-regulation of renin secretion into blood stream; upregulation of renin release into blood stream
Parent terms: is a positive regulation of protein secretion; is a regulation of renin secretion into blood stream
Regulates: positively regulates renin secretion into blood stream
Aspect: biological process
Evidence codes: IEA electronic annotation; ISS sequence or structural similarity

Genes annotated directly (2):
- F2RL1 (F2R like trypsin receptor 1): involved in, IEA; ISS
- OR51E2 (olfactory receptor family 51 subfamily E member 2): involved in, IEA
